Organism: Rattus norvegicus
Source: miEAA, GO Annotations indirect mature

microRNAs (2):
rno-miR-221-3p, rno-miR-222-3p

microRNA set: regulation of exit from mitosis (GO:0007096)
